Organism: Homo sapiens
Source: Enrichr library MAGMA Drugs and Diseases
Set type: genes mapped to variants associated with a trait
Resource: https://github.com/nybell/drugsets/tree/main/DATA/GENESETS

Genes (21):
CYP3A4, CYP2D6, APOE, CETP, LIPC, NR1I2, ABCB1, CYP2C8, HLA-DRB1, ACE, SLC15A1, SLCO1B3, SLCO2B1, SREBF1, UGT1A1, UGT1A3, CYP2C19, UGT2B7, ABCG2, CYP3A5, HMGCR

Gene set: Fluvastatin
